Organism: Xenopus laevis
Source: Gene Ontology annotations
Aspect: biological process
Evidence codes: ISS sequence or structural similarity

Genes annotated directly (1):
- spast.S (spastin S homeolog): acts upstream of or within, ISS

GO term: axonal transport of mitochondrion
The directed movement of mitochondria along microtubules in nerve cell axons.
Identifier: GO:0019896
Synonyms: axon transport of mitochondria
Parent terms: is a mitochondrion transport along microtubule; is a axonal transport
